Meier-Gorlin syndrome 10
Homo sapiens, Alliance of Genome Resources disease annotations

A Meier-Gorlin syndrome that is characterized by intrauterine growth retardation, short stature with proportionate microcephaly, microtia, and absent or hypoplastic patellae and that has material basis in homozygous mutation in the DONSON gene on chromosome 21q22.

Identifier: DOID:0051070
Parent terms: is a autosomal recessive disease; is a Meier-Gorlin syndrome
Evidence codes: IAGP association of genotype and phenotype

Associated genes (1):
- DONSON (DNA replication fork stabilization factor DONSON): implicated, IAGP
